Organism: Xenopus tropicalis
Source: Alliance of Genome Resources disease annotations
Evidence codes: IEA electronic annotation

Associated genes (1):
- megf10 (multiple EGF like domains 10): implicated via orthology, IEA based on MEGF10 (Hsa)

Disease: congenital myopathy 10A
A congenital myopathy characterized by proximal and generalized muscle weakness, respiratory difficulties, joint contractures, and scoliosis that has material basis in homozygous or compound heterozygous mutation in MEGF10 on chromosome 5q23.2.
Identifier: DOID:0111333
Synonyms: CMYO10A; CMYP10A; congenital myopathy 10A, severe variant; early-onset myopathy-areflexia-respiratory distress-dysphagia syndrome; EMARDD; MEGF10-related myopathy
Parent terms: is a autosomal recessive disease; is a congenital myopathy; is a Deglutition Disorders; is a Respiration Disorders; is a Abnormal Reflexes
